Module: M16.91
Species: Homo sapiens
Database: BloodGen3 blood transcription modules
Module aggregate: A1
Method: co-expression across 16 blood transcriptome conditions

Genes (21):
- ABCB1 (ATP binding cassette subfamily B member 1)
- ADGRL1 (adhesion G protein-coupled receptor L1)
- AVPI1 (arginine vasopressin induced 1)
- BACH2 (BACH transcriptional regulator 2)
- CEP41 (centrosomal protein 41)
- CHD6 (chromodomain helicase DNA binding protein 6)
- CLCF1 (cardiotrophin like cytokine factor 1)
- CPA3 (carboxypeptidase A3)
- CR2 (complement C3d receptor 2)
- DPP4 (dipeptidyl peptidase 4)
- FCER1A (Fc epsilon receptor Ia)
- FTO (FTO alpha-ketoglutarate dependent dioxygenase)
- JUP (junction plakoglobin)
- KLRB1 (killer cell lectin like receptor B1)
- KRT72 (keratin 72)
- LAMA5 (laminin subunit alpha 5)
- LRIG1 (leucine rich repeats and immunoglobulin like domains 1)
- HS.326560
- NDRG2 (NDRG family member 2)
- SIRT4 (sirtuin 4)
- WHAMM (WASP homolog associated with actin, golgi membranes and microtubules)
